Hermansky-Pudlak syndrome 4
Homo sapiens, GenCC gene-disease validity submissions

Identifier: MONDO:0013556

Genes (1):
- HPS4 (HPS4 biogenesis of lysosomal organelles complex 3 subunit 2): moderate (autosomal recessive, Ambry Genetics); definitive (autosomal recessive, ClinGen) PMID:11836498 PMID:15108212; strong (autosomal recessive, Labcorp Genetics (formerly Invitae)) PMID:12664304 PMID:27513596; definitive (autosomal recessive, G2P) PMID:11836498; 1 more
